Relations of Homo sapiens KCNA5 in MSigDB transcription factor motif sets, through Pathway Commons

KCNA5 has its expression controlled by AR; ATF1; ATF2; ATF3; CREB1; JUN; NR3C1; TCF3.